# chemical compound accumulation: increased (safranin O)

Organism: Saccharomyces cerevisiae S288C
Source: Saccharomyces Genome Database phenotype annotations

Genes whose perturbation gives this phenotype (1):
- MDL1 (ATP-binding cassette permease MDL1): overexpression, classical genetics, considerable, but heterogenous increase in the uptake of safranin O, a fluorescent dye with structur PMID:39065789

Parent terms: is a chemical compound accumulation: increased
